Organism: Schizosaccharomyces pombe
Source: PomBase single-locus phenotype annotations

Genes whose perturbation gives this phenotype (2):
- mto1 (gamma tubulin complex linker Mto1): mto1delta (deletion, microscopy) PMID:24196444
- mal3 (microtubule-binding protein Mal3): mal3delta (deletion, microscopy) PMID:24196444

Phenotype: overlapping meiosis I spindles
A spindle phenotype in which the meiotic spindles in adjacent dividing nuclei overlap during meiosis I. The order of nuclei in the resulting ascus differs from normal as a result.
Identifier: FYPO:0003264
Synonyms: overlapping spindles at meiosis I; overlapping spindles during first meiotic nuclear division
Parent terms: is a abnormal meiotic spindle
